Set: Pyridoxal Phosphate
Species: Homo sapiens
Database: Harmonizome dataset DrugBank Drug Targets
Link: http://www.drugbank.ca/drugs/DB00114
Set type: drug
Association: protein-drug associations by manual literature curation
Measurement: association by literature curation

Genes (53):
- GOT1 (glutamic-oxaloacetic transaminase 1)
- PNPO (pyridoxamine 5'-phosphate oxidase)
- ABAT (4-aminobutyrate aminotransferase)
- AGXT (alanine--glyoxylate aminotransferase)
- PYGL (glycogen phosphorylase L)
- AGXT2 (alanine--glyoxylate aminotransferase 2)
- BCAT1 (branched chain amino acid transaminase 1)
- SDS (serine dehydratase)
- ALAS1 (5'-aminolevulinate synthase 1)
- SPTLC1 (serine palmitoyltransferase long chain base subunit 1)
- GLDC (glycine decarboxylase)
- TAT (tyrosine aminotransferase)
- OAT (ornithine aminotransferase)
- SDSL (serine dehydratase like)
- PCAP (predisposing for prostate cancer)
- FTCD (formimidoyltransferase cyclodeaminase)
- GOT2 (glutamic-oxaloacetic transaminase 2)
- CTH (cystathionine gamma-lyase)
- PHYKPL (5-phosphohydroxy-L-lysine phospho-lyase)
- ODC1 (ornithine decarboxylase 1)
- PDXP (pyridoxal phosphatase)
- SPTLC2 (serine palmitoyltransferase long chain base subunit 2)
- PSAT1 (phosphoserine aminotransferase 1)
- KYAT3 (kynurenine aminotransferase 3)
- SRR (serine racemase)
- THNSL1 (threonine synthase like 1)
- SEPSECS (Sep (O-phosphoserine) tRNA:Sec (selenocysteine) tRNA synthase)
- KYAT1 (kynurenine aminotransferase 1)
- GAD1 (glutamate decarboxylase 1)
- AADAT (aminoadipate aminotransferase)
- SHMT1 (serine hydroxymethyltransferase 1)
- CSAD (cysteine sulfinic acid decarboxylase)
- PYGB (glycogen phosphorylase B)
- HDC (histidine decarboxylase)
- GCAT (glycine C-acetyltransferase)
- GADL1 (GAD like acidic amino acid decarboxylase 1)
- MOCOS (molybdenum cofactor sulfurase)
- SGPL1 (sphingosine-1-phosphate lyase 1)
- PYGM (glycogen phosphorylase, muscle associated)
- PDXDC1 (pyridoxal dependent decarboxylase domain containing 1)
- GAD2 (glutamate decarboxylase 2)
- PLPBP (pyridoxal phosphate binding protein)
- SHMT2 (serine hydroxymethyltransferase 2)
- CBS (cystathionine beta-synthase)
- IGSF10 (immunoglobulin superfamily member 10)
- KYNU (kynureninase)
- NFS1 (NFS1 cysteine desulfurase)
- DDC (dopa decarboxylase)
- SCLY (selenocysteine lyase)
- GPT2 (glutamic--pyruvic transaminase 2)
- SPTLC3 (serine palmitoyltransferase long chain base subunit 3)
- BCAT2 (branched chain amino acid transaminase 2)
- GPT (glutamic--pyruvic transaminase)
